Organism: Homo sapiens
Source: singleCellBase
Tissue: Brain

Markers, PMID 31619793 (38):
- LDHA (lactate dehydrogenase A)
- FEZF1 (FEZ family zinc finger 1)
- KRT8 (keratin 8)
- TSTD1 (thiosulfate sulfurtransferase like domain containing 1)
- CLDN6 (claudin 6)
- SEC11A (SEC11 homolog A, signal peptidase complex subunit)
- LIN28A (lin-28 RNA binding posttranscriptional regulator A)
- GPC3 (glypican 3)
- FRZB (frizzled related protein)
- CRABP2 (cellular retinoic acid binding protein 2)
- SHISA2 (shisa family member 2)
- KRT18 (keratin 18)
- HAPLN1 (hyaluronan and proteoglycan link protein 1)
- NR6A1 (nuclear receptor subfamily 6 group A member 1)
- PMEL (premelanosome protein)
- KRT19 (keratin 19)
- PRTG (protogenin)
- MEST (mesoderm specific transcript)
- SERPINH1 (serpin family H member 1)
- BST2 (bone marrow stromal cell antigen 2)
- TPM1 (tropomyosin 1)
- S100A11 (S100 calcium binding protein A11)
- TNNT1 (troponin T1, slow skeletal type)
- ID1 (inhibitor of DNA binding 1)
- MGST1 (microsomal glutathione S-transferase 1)
- STOM (stomatin)
- MDK (midkine)
- SIX3 (SIX homeobox 3)
- SINHCAF (SIN3-HDAC complex associated factor)
- FST (follistatin)
- ID3 (inhibitor of DNA binding 3)
- DLK1 (delta like non-canonical Notch ligand 1)
- PERP (p53 apoptosis effector related to PMP22)
- HESX1 (HESX homeobox 1)
- SLC2A3 (solute carrier family 2 member 3)
- HMGA1 (high mobility group AT-hook 1)
- QPRT (quinolinate phosphoribosyltransferase)
- APOE (apolipoprotein E)

Cell type: Ectoderm cells, Brain
Subtypes: Neuroectodermal-like cells
Papers: Organoid single-cell genomic atlas uncovers human-specific features of brain development
